Set: nucleosome assembly (GO:0006334)
Species: Drosophila melanogaster
Database: FlyEnrichr library GO Biological Process GeneRIF Predicted zscore
Set type: genes predicted for the term from their co-expression with genes already linked to it

Genes (11):
- asp (abnormal spindle)
- Cenp-C (Centromeric protein-C)
- CoRest (CoRest)
- dup (double parked)
- mu2 (mutator 2)
- nito (spenito)
- Nup154 (Nucleoporin 154kD)
- polybromo (polybromo)
- rig (rigor mortis)
- Sas-4 (Spindle assembly abnormal 4)
- woc (without children)
